USP17L29 (Homo sapiens): relations recorded in curated interaction databases

USP17L29 interacts with ADAMTS1 (IntAct) [PMID 19615732]; BTF3 (IntAct) [PMID 19615732]; LGMN (IntAct) [PMID 19615732]; NACA4P (IntAct) [PMID 19615732]; UCHL1 (BioGRID) [PMID 32120844]; USP17L2 (IntAct) [PMID 19615732]; USP17L7 (IntAct) [PMID 19615732].